Gene list: Bilateral Cryptorchidism
Species: Homo sapiens
Database: Enrichr library DisGeNET
Set type: genes associated with a disease
Resource: https://www.disgenet.org

Genes (20):
- ABCC8 (ATP binding cassette subfamily C member 8)
- ARID1B (AT-rich interaction domain 1B)
- ATP6V1E1 (ATPase H+ transporting V1 subunit E1)
- ATRX (ATRX chromatin remodeler)
- BCL2L1 (BCL2 like 1)
- CASP3 (caspase 3)
- CBL (Cbl proto-oncogene)
- CHRM3 (cholinergic receptor muscarinic 3)
- COLEC10 (collectin subfamily member 10)
- COLEC11 (collectin subfamily member 11)
- CYP19A1 (cytochrome P450 family 19 subfamily A member 1)
- GPX4 (glutathione peroxidase 4)
- HSD3B2 (hydroxy-delta-5-steroid dehydrogenase, 3 beta- and steroid delta-isomerase 2)
- INSL3 (insulin like 3)
- MASP1 (MBL associated serine protease 1)
- PLOD1 (procollagen-lysine,2-oxoglutarate 5-dioxygenase 1)
- RXFP2 (relaxin family peptide receptor 2)
- SRY (sex determining region Y)
- WT1 (WT1 transcription factor)
- ZBTB20 (zinc finger and BTB domain containing 20)
